# NAD+-histone H2BE35 glutamate ADP-ribosyltransferase activity

Organism: Rattus norvegicus
Source: Gene Ontology annotations
Aspect: molecular function
Evidence codes: ISO sequence orthology

Catalysis of the transfer of ADP-ribose groups to the glutamate-35 residue of the N-terminal tail of histone H2B (or an equivalent residue).

Genes annotated directly (1):
- Parp1 (poly (ADP-ribose) polymerase 1): enables, ISO

Identifier: GO:0140822
Synonyms: NAD+-histone H2B-E35 glutamate ADP-ribosyltransferase activity; NAD+-histone-glutamate ADP-ribosyltransferase activity (H2B-E35 specific)
Parent terms: is a NAD+-protein-glutamate ADP-ribosyltransferase activity
